# photoreceptor cell maintenance

Organism: Homo sapiens
Source: Harmonizome dataset GO Biological Process Annotations
Set type: biological process
Association: gene-biological process associations from curated gene annotations
Measurement: association by literature curation

Any process preventing the degeneration of the photoreceptor, a specialized cell type that is sensitive to light. (Gene Ontology, GO_0045494)

Genes (30):
BBS4, IQCB1, PROM1, ADGRV1, RP1, CNGB1, CIB2, BBS12, SPATA7, LCA5, RDH12, NPHP3, BBS1, MKKS, NXNL2, PCDH15, USH2A, USH1G, CDH23, USH1C, ABCA4, MAK, ERCC6, CLN8, NPHP4,
CLRN1, NXNL1, TULP1, BBS2, BBS10

Link: http://amigo.geneontology.org/amigo/term/GO:0045494
